muscular hypotonia
Homo sapiens, Harmonizome dataset HPO Gene-Disease Associations

Muscular hypotonia is an abnormally low muscle tone (the amount of tension or resistance to movement in a muscle), often involving reduced muscle strength. Hypotonia is characterized by a diminished resistance to passive stretching. (Human Phenotype Ontology, HP_0001252)

Link: http://compbio.charite.de/hpoweb/showterm?id=HP:0001252
Set type: phenotype
Association: gene-phenotype associations by mapping disease genes to disease phenotypes
Measurement: association by data aggregation

Genes (707):
ETFA, GBE1, MANBA, PNPO, CLCNKB, EZH2, BAZ1B, KIF22, KCNJ13, ATRX, SLC34A3, CANT1, A2ML1, MMADHC, PREPL, TSFM, LIMK1, CYFIP1, PEX12, SEMA3E, COG6, ALDH18A1, SOX10, DOLK, DLAT,
TBL2, SLC25A1, MPI, PIK3CA, RYR1, ATP10A, RAI1, COL5A1, TMEM216, EIF2B4, DDR2, POMGNT1, ARL13B, LETM1, GFM1, CYP2R1, AMT, DHCR7, KIT, TMEM70, ANOS1, DYNC1H1, HSD17B10, PDSS2, IMPDH1,
FKBP14, ASPA, COX10, GLYCTK, DBT, UBA1, GUSB, MRPS16, QDPR, FGFR1, EIF2B3, EXT1, ERCC2, NDUFAF4, KAT6B, NFIX, MT-TQ, KCNQ2, SLC5A5, SPEG, INPPL1, GP1BB, NSD1, RDH12, CNTN1,
HADHB, IBA57, LEMD3, MMAA, IKBKG, PC, MT-ATP8, LAMB2, ATIC, PET100, POU1F1, NDUFAF3, VPS53, NSUN2, COL6A1, EHMT1, SLC3A1, RPE65, FKTN, SCN4A, MCOLN1, LAMA2, MAP2K1, EFNB1, HPD,
KCNAB2, MAP2K2, GMPPB, B9D1, AGA, HPRT1, TBX4, PEX11B, TCTN1, NDP, SIX3, MPLKIP, MSH2, COL2A1, RIN2, RAPSN, ACY1, GCH1, AAAS, BMPER, UBE3A, ACADVL, RAF1, MT-TS2, NIPBL,
ATXN1, SC5D, PYCR1, PLOD1, TCF4, SLC17A5, NSDHL, CC2D2A, OPHN1, ETFB, ALG6, IDH2, SMC3, SIL1, SOX9, POMT2, ARVCF, EXOSC3, CHRNA7, PEX19, RARB, DPAGT1, GNPTAB, SH2B1, LYRM4,
LRAT, HSPD1, ITGA7, LHX3, ATCAY, SUMF1, PCCB, GTF2IRD1, TRPS1, PEX10, CPT1A, ASCL1, HBA1, BUB1, SIM1, NSD2, MRPS22, RXYLT1, TRPV4, KCNC3, SEMA3A, LTC4S, SDHAF1, FAM111A, PIGL,
EPG5, LRP5, ATP8A2, GM2A, PDE6D, ERCC6, DECR1, BCKDHA, TPO, PAX8, ADAMTS2, SDHA, PEX13, AMMECR1, MT-TW, ABCB7, KRAS, MLYCD, ERCC5, COL1A2, SPRY4, PTEN, AIPL1, GPC3, STRA6,
ARID1B, PDHX, TUBB4A, PROKR2, GLDC, LHX4, MT-CO1, CRX, TMCO1, PRODH, MECP2, TMEM67, SGCE, CHL1, PROP1, CHRNE, ACTB, OCLN, RRM2B, NSMF, NDUFA9, KMT2D, COG5, TCTN2, MPST,
LMBRD1, COG7, AHI1, SLC25A12, HLCS, RAB3GAP2, CPLANE1, BUB1B, COL1A1, PIK3R2, MBD5, GBA1, ACADSB, PNPT1, CDKN1C, KCNK9, RAB18, B3GNT1, ETFDH, KCNQ3, SATB2, MT-TS1, AP4M1, NTNG1, CD96,
MGAT2, MT-ND6, DPM1, CNTN4, ACTA1, RET, CHKB, PIGA, FASTKD2, PLCB1, NDUFAF5, GPC4, ERCC1, TRHR, MT-ND1, MBTPS2, ERCC6L2, CEP290, ANTXR2, PRRT2, SMARCA4, HACD1, PEX3, IYD, MT-ND5,
IL17RD, ALG12, HEXA, NEXMIF, SLC52A2, SYNGAP1, NBAS, SLC12A6, KCNJ10, COX6B1, VPS33B, DIS3L2, COL4A1, HESX1, HRAS, DST, COX14, SELENON, HBA2, NDUFS8, DUSP6, SCN2A, UPB1, ADCY6, GDNF,
CHRND, OFD1, KIFBP, D2HGDH, AMPD1, CPS1, FOXRED1, DPYD, TMEM231, ETHE1, WNK1, GAMT, SUCLA2, CEP41, PUS1, CHRNA1, NUBPL, GALE, ELN, NDUFS4, STRADA, AMPD2, SLC46A1, HS6ST1, GDF6,
NDUFAF1, RMRP, PRDM16, PEX16, PCCA, RAB3GAP1, EIF2B2, SUOX, B3GAT3, SOX11, EIF2B1, PPT1, CLIP2, FKRP, COL6A3, OGDH, POMT1, NDN, FLNA, NPC2, BDNF, DMPK, VRK1, NKX2-5, PNP,
MEGF10, MCCC2, BRWD3, SEMA5A, INS, TBC1D20, PTPN11, SKI, ALDH5A1, NDUFV2, UFD1, NDUFA11, LARGE1, ZDHHC15, FGF17, SETBP1, SLC6A8, CYP27B1, MTRR, RIT1, CASR, KIF11, PEX14, MYL2, COL6A2,
CSPP1, GCDH, ARID1A, B3GALT6, TACR3, DRD2, KDM6A, PNPLA6, PHYH, NAGA, SLC22A5, CREBBP, DUOXA2, ACSL4, MPZ, ERF, COG4, NDUFS2, NKX2-1, WDR81, TMEM237, ASXL1, POMK, HDAC8, PHOX2B,
RD3, NDUFA1, HIRA, TK2, MOGS, NDUFA10, TPM2, AP4B1, COLQ, COG1, PDHA1, CAMTA1, TPI1, COG8, PDP1, ALG1, LRPPRC, MEF2C, BUB3, FEZF1, IDUA, CRPPA, POMGNT2, MPDU1, GTF2I,
GATA1, NECAP1, MVK, ARX, SPATA7, MMAB, KANSL1, COL5A2, DCX, BCKDHB, VLDLR, GCSH, POLG, GCK, VPS13A, SPR, DUOX2, ALDH3A2, MT-TF, MLH1, NDUFB9, NDUFA2, BMP2, PIEZO2, STUB1,
ALAD, CAMKMT, HYCC1, SOX2, SLC26A2, NALCN, NDUFS7, ZEB2, PEX2, AASS, MTTP, UBR1, ACAD8, PHKB, HSD17B4, GALC, ALPL, LIFR, SIX6, CA8, VTI1A, MT-ND4, SERPINH1, PHKG2, PEX6,
PHF6, TCTN3, NDUFS6, MT-CO3, B3GALNT2, KIF7, TARS2, RMND1, ACOX1, DGUOK, ATPAF2, MMACHC, OCRL, MAN2B1, B4GALT1, TSHB, TMEM138, CFL2, MSH6, PTCH1, SLC2A10, STIM1, IFIH1, PTDSS1, LCA5,
NDUFB3, NEU1, COX20, PTS, EDN3, ALG11, MED12, FUCA1, EARS2, FLII, L2HGDH, GUCY2D, VPS13B, SUCLG1, ACADS, SNRPN, FIG4, HIBCH, AIMP1, BCS1L, DMD, GMPPA, TBC1D24, GJC2, PAX6,
ALDH7A1, RPS6KA3, PLA2G6, FGF8, RFT1, COA5, NELFA, TH, NPHP1, TOR1A, PRPS1, WDR11, GORAB, PDHB, MYO5A, KANK1, SURF1, HMGA2, CRBN, TACO1, RPGRIP1L, ARSA, PROK2, MT-TH, OCA2,
PMS2, PCBD1, LMNA, SLC25A3, ACADM, ARHGAP31, YARS2, PEX5, AMER1, KCNJ11, PGAP1, THRA, AGK, EGR2, SLC25A22, DARS1, AP1S2, BIN1, TUBA8, SLC6A19, SLC52A3, WASHC5, CCDC22, UPF3B, FBN1,
PIGV, SLC26A4, ELP1, FLRT3, NDUFS1, EDNRB, ATP7A, PEX1, IQCB1, ASNS, GNPAT, ST3GAL5, FMR1, HDAC4, CTNND2, TWNK, TNXB, BRAF, THRB, FGFR3, PEX26, CRB1, CPT2, ZDHHC9, RB1,
TPM3, RPGRIP1, FOXE1, KCNE5, HADH, SNAI2, CHAT, PPM1B, COX15, RFC2, CHMP1A, SLC6A3, NDUFAF2, ALG9, VDR, DDC, ALG3, YWHAE, COMT, SCO2, ATXN2, ATP6V0A2, CHD7, UQCC2, CHRNB1,
MIPOL1, FBP1, MMUT, SMARCE1, ZNF423, NDUFAF6, PMM2, NMNAT1, NDUFV1, INPP5E, SLC35C1, GAA, TREX1, PLP1, PRX, ABCD3, TRIM2, TBX1, NDUFA12, BMP4, FH, CLCNKA, DLD, KISS1R, SOS1,
TBX2, EIF2B5, SLC16A2, SHANK3, KIF1A, VIPAS39, MTM1, SLC7A7, BSND, MAMLD1, SNAP29, AP4E1, SMC1A, CASK, SMS, B4GALT7, SLC25A19, CEP57, SMPD1, TSHR, PEX7, NDUFS3, ACP2, SLC13A5, PMP22,
ORAI1, BTD, DPM2, ABCC8, ABAT, PSAP, GABRD, MT-TL1, MUSK, TUBB3, MCCC1, AR, HADHA, TRIM37, RNF216, ATP2B3, MT-CO2, MAGEL2, ADCY5, NEB, TULP1, NPC1, MKS1, FOXG1, SMARCB1,
CDKL5, KDM5C, NRAS, CNTNAP1, RAD21, TG, PAFAH1B1
